Organism: Homo sapiens
Source: miEAA, NPInter mature

microRNAs (2):
hsa-miR-425-5p, hsa-miR-30e-3p

microRNA set: ZBTB21
